# escitalopram pharmacodynamics pathway

Organism: Rattus norvegicus
Source: Rat Genome Database Pathway Ontology annotations
Evidence codes: ISO sequence orthology

The pathway of escitalopram-target interaction and of the biochemical or physiological responses to drug. The drug is used in the treatment of major depressive disorders and its effect results from selective inhibition of serotonin reuptake. Genetic variations can cause differences in the response of the organism to the drug.

Genes annotated directly: ISO from SMPDB (30):
Adra1a Atp1a1 Atp1a2 Atp1a3 Atp1a4 Atp1b1 Atp1b2 Atp1b3 Atp1b4 Cacna1a Cacna2d2 Cacnb1 Chrna4 Chrnb2 Drd1 Fxyd2 Grin1 Grin2a Grin3a Htr1a Kcnd2 Kcnip2 Oprm1 Pcsk2 Pomc
Scn10a Scn1b Slc6a2 Slc6a3 Slc6a4

Identifier: PW:0002051
Parent terms: is a escitalopram drug pathway
